Organism: Mus musculus
Source: MSigDB 2026.2.Mm, GO biological process

Members (265):
Tsc2, Atp6v1c1, Srsf5, Akt3, Mtcl2, Gh, Grk2, Rb1, Ide, Mir143, Myo1c, Sorbs1, Syap1, Marcks, Lpin2, Errfi1, Lpin3, Irs3, Bglap2, Mup3, Sgcb, Ptprj, Slc9a1, Pid1, Gsk3b,
Pip4k2a, Tnf, Enpp1, C1qtnf12, Mup4, Eprs1, Rbx1, Appl1, Mzb1, Hmgcs2, Irs2, Fbxw8, Pik3r3, Nr1h4, Rps6kb1, Csrp3, Xbp1, Erfe, Uso1, Esrra, Rab13, Stxbp4, Sh2b2, Tat, Myo5a,
Ndel1, Igf2, Rab10, Pdk4, Slc2a4, Gstp1, Lpin1, Ywhag, Foxc2, Mapk3, Pparg, Sik2, Vamp2, Ncoa5, Gpld1, Bglap, Cyfip1, Insig2, Gclc, Sos2, Cav2, Vwa2, Fer, Pkm, Sirt1,
Cpeb2, Ffar3, Hmga1, Pck2, Trarg1, Obp2a, Atp2b1, Akt1, Eif4ebp2, Cul3, Atp6v1f, Rab31, Gpr21, Slc25a33, Bglap3, Shc1, Kat2b, Col6a1, Wdtc1, Ncoa1, Usf1, Kbtbd2, Mup1, Osbpl8, Hdac9,
Ahsg, Smarcc1, Slc27a1, Zfp36l1, Pklr, Mstn, Mup5, Gpam, Ncl, Rhoq, Slc39a14, Ctsd, C2cd5, Lep, Cflar, Got1, Atp6v1a, Socs3, Foxo1, Rarres2, Pdk2, Zfp592, Atp6v0c, Gkap1, Srebf1,
Hras, Fut7, Pcsk9, Nck1, Igfbp1, Rab8a, Pip4k2c, Pck1, Gck, Prkcq, G6pc1, Dnai1, Lpl, Trim72, Ptpn1, Atp6v1g1, Echdc3, Pip4k2b, Otop1, Mup11, Akt2, Sco1, Ogt, Raf1, Ucp2,
Ins2, Prkaa1, Igf1r, Ins1, Atp6v0d1, Ceacam1, Pou4f2, Opa1, Sp1, Rbm4, Agt, Cpeb1, Ankrd26, Mtor, Ptpn2, Rela, Prkdc, Apc, C1qtnf9, Pik3ca, Star, Map2k1, Tbc1d4, Mup2, Irs4,
Zdhhc7, Pde3b, Ptprf, Prkci, Ptpre, Prkcd, Eef2k, Insrr, Prkcb, Car3, Pak1, Eif4ebp1, Rps6kb2, Irs1, Srsf3, Inpp5k, Prkca, Ghsr, Atp6v1h, Mapk1, Pdpk1, Atp6v0a2, Trib3, Adipoq, Inhbb,
Atp6v1d, Pik3r1, Dennd4c, Appl2, Insr, Grb2, Gsk3a, Prkcz, Ptpn11, Mfn2, Atp6v0b, Socs1, Bcar3, Serpina12, Parp1, Cdk2, Ptpra, Tns2, Sos1, Grb14, Zfp106, Kank1, Rpe65, Mir494, Phip,
Foxo4, Src, Foxe1, Ghrhr, Cbs, Zbtb7b, Cul7, Atp6v0e, Capn10, Mapkap1, Ceacam2, Il1b, Adipor1, Sgk1, Nucks1, Ccl2, Blvra, Igf1, Lmbrd1, Bcar1, Uchl3, Blvrb, Insig1, Nucb2, Alas1,
Pten, Sesn3, Sorl1, Snx5, Fbp1, Slc27a4, Pik3r2, Ncoa2, Ucn2, Socs7, Lonp1, Plcb1, Inppl1, Slc2a8, Grb10

Gene list: GOBP_CELLULAR_RESPONSE_TO_INSULIN_STIMULUS
cellular response to insulin stimulus
Exact source: GO:0032869
